Organism: Homo sapiens
Source: Enrichr library Orphanet Augmented 2021
Set type: genes associated with a disease
Resource: http://www.orphadata.org/

Genes (101):
- ABCC8 (ATP binding cassette subfamily C member 8)
- ACTL6B (actin like 6B)
- ADCYAP1R1 (ADCYAP receptor type I)
- ADGRA1 (adhesion G protein-coupled receptor A1)
- ADGRB3 (adhesion G protein-coupled receptor B3)
- AMER2 (APC membrane recruitment protein 2)
- APLP1 (amyloid beta precursor like protein 1)
- ASTN1 (astrotactin 1)
- ATP1A3 (ATPase Na+/K+ transporting subunit alpha 3)
- ATP2B3 (ATPase plasma membrane Ca2+ transporting 3)
- BRSK2 (BR serine/threonine kinase 2)
- BSN (bassoon presynaptic cytomatrix protein)
- CACNA1B (calcium voltage-gated channel subunit alpha1 B)
- CALY (calcyon neuron specific vesicular protein)
- CAMKV (CaM kinase like vesicle associated)
- CASKIN1 (CASK interacting protein 1)
- CCDC177 (coiled-coil domain containing 177)
- CDH22 (cadherin 22)
- CDK5R2 (cyclin dependent kinase 5 regulatory subunit 2)
- CELF3 (CUGBP Elav-like family member 3)
- CELF4 (CUGBP Elav-like family member 4)
- CELF5 (CUGBP Elav-like family member 5)
- CHD5 (chromodomain helicase DNA binding protein 5)
- CHRNA4 (cholinergic receptor nicotinic alpha 4 subunit)
- CLVS2 (clavesin 2)
- CNTFR (ciliary neurotrophic factor receptor)
- CNTN2 (contactin 2)
- CPLX2 (complexin 2)
- CRHR1 (corticotropin releasing hormone receptor 1)
- DPYSL5 (dihydropyrimidinase like 5)
- ELAVL3 (ELAV like RNA binding protein 3)
- ELAVL4 (ELAV like RNA binding protein 4)
- GAD2 (glutamate decarboxylase 2)
- GAP43 (growth associated protein 43)
- GDAP1L1 (ganglioside induced differentiation associated protein 1 like 1)
- GNG3 (G protein subunit gamma 3)
- GRIA2 (glutamate ionotropic receptor AMPA type subunit 2)
- GRIK3 (glutamate ionotropic receptor kainate type subunit 3)
- HAPLN2 (hyaluronan and proteoglycan link protein 2)
- HPCA (hippocalcin)
- HRH3 (histamine receptor H3)
- JPH3 (junctophilin 3)
- KCNC1 (potassium voltage-gated channel subfamily C member 1)
- KCNJ9 (potassium inwardly rectifying channel subfamily J member 9)
- KCNQ2 (potassium voltage-gated channel subfamily Q member 2)
- KIF1A (kinesin family member 1A)
- KIF5A (kinesin family member 5A)
- KIF5C (kinesin family member 5C)
- LHFPL4 (LHFPL tetraspan subfamily member 4)
- LRRC4B (leucine rich repeat containing 4B)
- MAPK8IP2 (mitogen-activated protein kinase 8 interacting protein 2)
- MAPT (microtubule associated protein tau)
- MMD2 (monocyte to macrophage differentiation associated 2)
- MYT1 (myelin transcription factor 1)
- NCAN (neurocan)
- NEFM (neurofilament medium chain)
- NOL4 (nucleolar protein 4)
- NRXN2 (neurexin 2)
- NSG2 (neuronal vesicle trafficking associated 2)
- NXPH1 (neurexophilin 1)
- OLFM3 (olfactomedin 3)
- PAK5 (p21 (RAC1) activated kinase 5)
- PCDH8 (protocadherin 8)
- PHYHIPL (phytanoyl-CoA 2-hydroxylase interacting protein like)
- PIANP (PILR alpha associated neural protein)
- PSD2 (pleckstrin and Sec7 domain containing 2)
- RBFOX1 (RNA binding fox-1 homolog 1)
- REEP2 (receptor accessory protein 2)
- RGS8 (regulator of G protein signaling 8)
- RIMS4 (regulating synaptic membrane exocytosis 4)
- RIPPLY2 (ripply transcriptional repressor 2)
- SCN3B (sodium voltage-gated channel beta subunit 3)
- SCRT1 (scratch family transcriptional repressor 1)
- SEPTIN3 (septin 3)
- SHISA7 (shisa family member 7)
- SLC12A5 (solute carrier family 12 member 5)
- SLC35F1 (solute carrier family 35 member F1)
- SLC8A2 (solute carrier family 8 member A2)
- SLIT1 (slit guidance ligand 1)
- SLITRK1 (SLIT and NTRK like family member 1)
- SNAP25 (synaptosome associated protein 25)
- SNAP91 (synaptosome associated protein 91)
- SNCB (synuclein beta)
- SPTBN4 (spectrin beta, non-erythrocytic 4)
- ST8SIA3 (ST8 alpha-N-acetyl-neuraminide alpha-2,8-sialyltransferase 3)
- STMN4 (stathmin 4)
- SULT4A1 (sulfotransferase family 4A member 1)
- SYN1 (synapsin I)
- SYP (synaptophysin)
- SYT4 (synaptotagmin 4)
- TMEM151B (transmembrane protein 151B)
- TMEM179 (transmembrane protein 179)
- TMEM59L (transmembrane protein 59 like)
- TRIM9 (tripartite motif containing 9)
- TTBK1 (tau tubulin kinase 1)
- TTC9B (tetratricopeptide repeat domain 9B)
- UNC13A (unc-13 homolog A)
- VSTM2B (V-set and transmembrane domain containing 2B)
- ZCCHC12 (zinc finger CCHC-type containing 12)
- ZDHHC22 (zDHHC palmitoyltransferase 22)
- ZNF536 (zinc finger protein 536)

Set: Progressive myoclonic epilepsy type 7 ORPHA:435438
